clonidine
Homo sapiens, Harmonizome dataset Guide to Pharmacology Chemical Ligands of Receptors

Link: http://www.guidetopharmacology.org/GRAC/LigandDisplayForward?ligandId=516
Set type: ligand (chemical)
Association: receptor-ligand (chemical) associations by expert curation
Measurement: association by literature curation

Genes (7):
- HCN2 (hyperpolarization activated cyclic nucleotide gated potassium and sodium channel 2)
- ADRA2C (adrenoceptor alpha 2C)
- HCN1 (hyperpolarization activated cyclic nucleotide gated potassium channel 1)
- ADRA2A (adrenoceptor alpha 2A)
- HCN4 (hyperpolarization activated cyclic nucleotide gated potassium channel 4)
- ADRA1D (adrenoceptor alpha 1D)
- ADRA2B (adrenoceptor alpha 2B)
